Organism: Homo sapiens
Source: Harmonizome dataset TISSUES Experimental Tissue Protein Expression Evidence Scores
Set type: tissue
Association: protein-tissue associations by integrating evidence from experimental studies
Measurement: association by data aggregation

Genes (1644):
CIBAR1, DDI1, EEF1A1, GOLGB1, NRIP1, VPS26C, HSPG2, FLNA, APOB, PRPF8, TXNL4A, EIF3A, GCN1, FLNB, FLNC, ITIH1, VCL, UTRN, NKTR, GCC1, GPI, KTN1, NHERF4, NCF1, PAICS,
NFE2L1, RNF17, AHNAK, CLTC, AHNAK2, CFD, ABCE1, VMP1, ERGIC1, CALM2, CALM3, CALM1, DMRTB1, MSMB, MYDGF, CHMP5, HOXA10, LPCAT3, TAGLN, ALPP, SEC61A1, NPC2, DAG1, KDM1A, BTG1,
GGA1, PSMB1, SELENOF, DENND2B, STS, HOXB13, RPL12, IFT88, MTCH2, MTCH1, DRC7, SMPD4, ENO1, MCL1, ODC1, FBXO15, PLA2G6, GHITM, CSHL1, MAP1B, MAP1S, RPL18A, EPB41L2, WNT2, PCNA,
PCNP, ILF3, ILF2, PPT1, ADAM12, G3BP1, DYNC1I2, LAMB2, MGA, ADSS2, SAMD4A, SAMD4B, JPT2, CDC42EP4, ABI1, NUCKS1, XRCC5, XRCC6, ELAC2, FTL, LHPP, SERPINB2, SERPINB6, KLHDC2, KLHDC3,
HLA-B, MMS19, ZNF410, ACTN1, ACTN4, EZR, RAB6A, GDI2, GDI1, SERF2, PDXK, IQCN, KLHL10, AZIN1, LGMN, ADIPOR1, KCTD19, TUBA1C, TUBA1B, TUBA1A, POMT1, NPLOC4, EDC3, EXOSC10, MOB4,
CALR, CALU, DHX29, NUP62, NFYC, DCN, DCC, PPP6C, INTS11, RFPL4A, CALCOCO2, CD24, PSG9, PSG6, PSG4, PSG5, PSG2, PSG3, ISYNA1, SMARCC1, SLC38A2, YBX1, YBX3, YBX2, NCOA4,
IDI1, UBA52, HNRNPA3, HNRNPA1, HSPD1, TPI1, CTSA, CTSB, UBA1, GLUL, GNS, NT5C1B, IP6K2, ACOT13, RPGRIP1, NACA, USP10, USP11, UBAC2, SUPT5H, FXR1, RHBDD2, CHCHD2, RPL7A, NUDC,
STRAP, SIGLEC14, KIFC3, CNBP, YWHAQ, YWHAB, YWHAE, DOCK9, ACSBG2, RPSA2, PPIF, PPIA, NAA50, RRM2, RRM1, SRSF11, SRSF10, DCTN2, DCTN1, DCTN4, RPS4Y1, ITGB1, RAN, HNRNPR, HNRNPL,
SNRNP200, PRR30, IFNB1, YY1AP1, HLA-DQA1, XBP1, C2orf42, RELA, KLK2, KLK3, FDFT1, TEX10, GLO1, CARHSP1, TTC12, TP53I11, COL1A2, WAPL, WBP2, WBP1, COL6A2, MORF4, PCM1, DDX24, BAP1,
SHARPIN, ZCCHC17, CHKB, MAPK1IP1L, DST, CAPZA1, TRPC4AP, RPL37A, AP2B1, KISS1, SH3GLB2, CHERP, FOS, KRT6A, AEBP1, LTA4H, MROH7, SOD1, VWA1, ISLR, NUP155, SERPINA3, SERPINA4, SERPINA5, MUC15,
COX6C, BUB1, BUB3, NUPR1, NASP, CLDND1, RIC8A, PHF8, PHF7, RPS26, RPS27, RPS24, RPS25, RPS23, RPS20, RPS21, RPS28, RPS29, CHMP1A, PREB, TMBIM6, TMBIM1, GLG1, ODF2, KIAA2013,
TMSB4X, CDKN3, WDR6, WDR1, IRGC, HSD17B2, PEBP1, CBX3, ERCC3, PFKP, PFKM, PFKL, SSR1, SSR2, SSR3, HM13, PGK2, PGK1, OXA1L, CHURC1, CKAP2, CKAP5, PCMT1, OS9, DNAAF8,
TMED4, TMED2, HNRNPU, HNRNPK, FASN, HNRNPC, HNRNPF, SPATA6, SPATA4, GTF3C5, CD99L2, GART, GARS1, EWSR1, SERINC1, SERINC3, PINK1, OTUB1, DCAF6, DCAF5, OAZ2, OAZ3, OAZ1, EEF1G, EEF1D,
RPL8, RPL9, RPL6, RPL4, RPL5, RPL3, SCD, TMEM69, ITM2C, RPL7, PRM1, PRM2, PDXDC1, MIEF1, IGHG1, WDR46, WDR48, C5orf24, MKRN1, MKRN2, PBK, ITM2B, PCYT2, PHGDH, PTGES3,
MTREX, EPRS1, DNAJC19, NUP214, TPGS2, NUP210, KIAA0319L, ECH1, RNFT1, DGCR2, MTFR1, HSPA1A, LAPTM4A, LAPTM4B, ESYT1, GPBP1, RB1, MAT2A, KNL1, RACK1, FHL1, FTH1, TNXB, TNXA, BSCL2,
UBQLN1, HSD17B12, PRKCSH, PSMD8, PSMD1, PSMD3, PSMD2, COPS7B, DKK3, YEATS2, TUBB, HDAC6, PI4KAP2, HDHD5, CTNNA1, MAN1A2, RSL1D1, PTTG1IP, UBE2L3, PLAT, ZC3H14, DHX9, NUP98, GRINA, NUP93,
B2M, PSAP, LRPAP1, CNTF, SYPL1, RFX4, APP, RFX2, IGFBP1, IGFBP7, IGFBP5, APLNR, TXNIP, CLIC4, CLIC1, AP2A2, BRDT, BRD8, BRD2, SUPT20H, ANKLE2, SRRM2, ARHGAP28, MFGE8, OGDH,
SEMG1, SEMG2, DAZL, H3-3B, H3-3A, CSNK1A1, RAP1B, LDLR, MYF5, MYF6, MYOD1, TFG, LRRC41, ATP6V0A1, ATP5F1A, MATN2, LMNA, FOXH1, KRT8, SPTBN1, TFAP2A, REC8, PHC2, H2AZ1, H2AJ,
POLDIP3, YTHDF2, GLB1, UBE2D3, SAP130, APOE, VCF1, PREPL, MBOAT2, MBOAT7, CDCA7L, MORC2, LGALS3BP, NEK4, AURKC, ACADVL, SKAP2, MRPS27, ZHX3, FBXL5, DES, ESAM, ACE, ATP5F1B, CLPB,
NHERF1, KRT19, KRT18, NBPF1, TM9SF4, TM9SF2, ARIH2, CMTM2, CMTM3, GNG2, FUS, IGHV1-69, HSF1, KPNA6, KPNA2, CYP19A1, PPP2R1B, ZMYND12, ZMYND10, HSPB8, PBXIP1, BOLL, PEDS1, TAF7, HMOX1,
HDLBP, KARS1, PRNP, TMEM59, ACLY, LSS, EIF4E2, ACTR1A, CREM, AIDA, TMSB10, QSOX1, TRIM28, GNPAT, BAG6, BAG5, ATXN10, TMPO, NAP1L1, NAP1L4, CANX, ABHD2, USO1, PTPA, CSF3R,
PTGDS, ARPC4, ANKRD36, PRAME, BCKDK, EXOSC3, SKP1, SUN1, USP22, MAEA, MAEL, AHCY, TIMP2, DDX4, DDX5, DDX1, HLA-C, IPO4, IPO5, FADS1, FADS2, PLOD1, RAD21, CEP70, TSN,
SMG9, SF1, DDX39A, ACTB, STARD10, NOP56, MMP2, USP34, SHMT2, UBAP2L, SUPT7L, JUN, WARS1, CTNND1, PIN1, NPAS2, MAN2B1, FSTL1, DPY19L2P2, UBB, UBC, NBR1, CASC3, TMX4, DAZAP2,
TNFRSF10B, NUP88, OGA, PKM, LAMP2, ASAH1, NONO, PARP1, EIF3C, EIF3D, BNIP3L, PTBP1, TICAM2, CGA, CGB3, ARL6IP5, ARL6IP1, MYCBPAP, SEC31A, ANKRD7, LONP1, SQLE, NDUFAF3, PRKAR1A, TKT,
MSLN, NDFIP1, LY6G5B, BTF3, AGBL5, PSMA2, AKAP8L, PSMA4, AGPAT5, EIF3CL, UBR4, CCNY, CCNI, NCKAP1, UAP1, PIAS4, SDHA, SDHD, PSG11, SMG7, CAPZB, HMGB1, GEMIN4, TGM2, TGM4,
EIF3I, EIF3L, EIF3M, EIF3B, EIF3E, EIF3F, DNAJB1, DNAJB6, SAE1, PPP1R3E, RBM8A, TMSB15A, ANXA2, ANXA6, MEST, M6PR, PMS2, NXF1, NXF3, PGM1, RPL35A, VPS35, PXN, TARDBP, RIOK3,
PFN1, HYOU1, GATC, CALD1, SYMPK, PPP6R2, NPEPPS, RAB7A, HNRNPH1, HNRNPUL1, PAIP2, DCAF12, UROD, KLHL21, EI24, PRCC, SPIN1, LPP, GLE1, JAM3, GALNT2, COPB1, COPB2, GLB1L, SNX17,
SMTN, TMEM87A, NEFL, SPINT2, MMADHC, EEF1B2, LCA5L, PLS3, HACL1, XPO1, SESN1, SPARC, CIRBP, TBL2, DBI, MDN1, RUSF1, PRG2, PRDX6, PRDX3, PRDX2, PRDX1, MMRN2, ZC2HC1C, DEF8,
SORD, CSNK2B, ALDH1A1, ALDH1A2, GPRC5B, RHOC, RHOA, HIGD1A, POLR1B, SPDEF, EBI3, CTTN, EIF2S3, ENG, SET, SUGP2, SUGP1, TMED10, FARSB, PITRM1, RNASE1, CCDC86, ACRBP, TOMM20, TOP2B,
TOP2A, RPL37, NUMA1, RPL31, CNDP2, EMC1, BSDC1, EXOC5, CENPE, CENPT, NET1, DHX30, HACD3, NDUFB4, PHB1, KANSL3, RBM39, RFPL3S, SPAG6, P4HB, SPAG5, STEAP2, GABARAP, HARBI1, SPON2,
RAD50, RNF38, INTS7, INTS6, TPP1, MYL6, MYL9, MYLK, YME1L1, GORASP2, SURF4, STK31, DNAAF3, CLEC16A, ASNS, MAP2K2, SCAP, ATP5MC2, PSMF1, CSNK2A1, LDHC, KDM5B, IFT122, PRPS1, ATP2A2,
GRN, RETREG1, RETREG2, ATP1A1, ATG4B, HMG20A, MLF1, API5, VCP, TUBG1, CLCN7, DNAJA1, RNF138, MYO1C, ZFAND6, ZFAND5, ZFAND4, ZFAND3, CHD4, CAP1, TTC3, POLRMT, ZFP36L1, ADH5, CORO7,
BCAT1, HSP90B1, PPP1R7, PPP1R2, CMTR1, B3GNT3, HLA-DRB1, DDX23, DDX20, STOML2, GNAS, PTCD3, AGFG2, SLC44A2, C1S, TPX2, RNF4, ACTR3, CBY2, GDE1, HIPK1, NAPA, LARP1, TMEM123, EIF1,
SINHCAF, ZNF692, COPZ1, RUVBL2, RPS3A, DRG1, TCP11, KIF2C, KIF2B, KIF22, TFRC, INSIG1, PLK1, MAGED1, MAGED2, SMC1A, TRIM41, NRDC, DDOST, HMGN2, HMGN1, EFTUD2, CPSF3, DBF4, NISCH,
MDM2, CD68, CSNK1D, G6PD, SERPINF1, VPS26A, SREBF1, PARP14, WSB1, GANAB, ZWILCH, RGPD2, RGPD1, RGPD8, RAB2A, ACTL7A, ETNK2, SFMBT1, STRADA, SHISA5, TMEM214, TMEM219, TPM3, TPM2, TPM1,
FBXW5, CCT6A, CCT6B, CANT1, KAT7, GAPDH, SLC3A2, MS4A14, FSCN3, FSCN1, VARS1, RDH11, MBTPS1, EIF4G2, EIF4G1, TACC2, ADRM1, RPL38, RPL39, RPL34, RPL35, RPL32, RPL30, ATF4, PLPP3,
PLPP1, SDF4, SAMM50, GFPT1, SLC2A14, RPL23A, BSG, GSG1, SARS1, HERPUD1, TRA2B, TSC22D1, ADAMTSL4, AMD1, IARS1, FGFR1, COXFA4, NDUFA5, EIF5, EIF6, NT5C2, MEA1, CRIM1, C16orf82, CSE1L,
MARCKSL1, UNC45A, FHL5, ARHGEF12, SLC39A1, PRMT2IP, RBM6, RBM5, RBM4, RBMX, FBLN2, FBLN1, VRK3, HSPH1, PLEKHB2, WASF1, WASF2, YWHAZ, ADAD1, FLII, POC5, SHCBP1L, PAPPA2, WLS, CCT8,
CCT2, CCT3, CCT7, CCT4, CCT5, STAG3, UBE2V2, CTNNB1, WNK1, RPL27A, PGAM1, HMGA1, MLEC, RAF1, RPL13A, LRPPRC, TFPI2, STAU1, CDC42, HSD3B1, LARS1, RPLP2, RPLP1, RPLP0, SLC16A1,
LYVE1, HIF1A, DDR1, LRCH4, TMEM266, PEX19, FASTKD4, DCUN1D1, DCUN1D2, HBA1, HADHB, HADHA, AP1M1, TKTL1, TKTL2, AFAP1, LUC7L2, MATR3, ATG13, MCM7, MCM6, MCM5, MCM4, MCM2, SQSTM1,
CSH2, CSH1, CABS1, SLC25A44, FDXR, ZNF816, CRISP2, RNPS1, DYNC1H1, MFF, MDH2, AKT1, G3BP2, SERPINE1, SERPINE2, PDLIM4, CAPNS1, C11orf58, TM4SF1, SLC25A3, RTN4, KPNB1, RTN3, HUWE1, RAB18,
RAB10, RAB14, TMEM248, FOXA1, PCLAF, SEC23B, SON, GAA, UGP2, NECTIN2, ATG9A, EHD1, PDIA6, PDIA4, PDIA3, CD164, TTC21A, WHRN, DDX41, EPS8L1, CROCC, PRMT5, HMGCR, PLIN3, EGFL6,
NEK10, TRIM33, TRIM36, ADO, ADM, MOV10, CELF1, DDB1, FUCA1, GNL3, MTDH, H1-10, CLU, LMAN2, ACTG1, ACTG2, SNORA29, ZNF207, IDH1, RPS15A, QARS, ATP11A, COQ10A, ROBO4, RNH1,
ARFGAP2, SACK1H, NPM1, PPP3R2, SCCPDH, SERP1, IMPDH2, JAG1, QRICH1, TERF2IP, MYO3A, RPL41, KEAP1, CUL4B, IMMT, MAPRE1, RNF216, MED24, SEPTIN9, SEPTIN7, SEPTIN6, SEPTIN2, YARS1, SARAF, RAE1,
KDELR2, ST13, NELL2, WIPI2, CSRP1, RBM12, MVP, ALB, ZC3H11A, CYB5R3, BCAR1, CD99, ABCC4, GOLGA7, DNM2, TRAP1, ZNF281, LDHA, LDHB, CFL1, DNM1L, FOLR1, SERPINH1, RNF10, TMEM212,
IPO13, UQCRC2, TUFM, PSMA6, NDRG1, SRSF5, SRSF7, SRSF1, SRSF3, SRSF2, CISD1, ZNF587, ZER1, TSSK6, SF3B3, PIGT, SAP18, SWT1, PTOV1, AKAP1, AKAP3, CETN3, CDK5RAP3, PMPCB, ATP6V1B2,
NUCLEOLIN, GUK1, NCSTN, SLC22A11, HBA2, SHC1, SMPDL3A, BCAP29, RPL36A, SPDYE3, NKX3-1, SNRPN, DNAI1, EEF2, IFITM2, ARFGAP3, ARFGAP1, COX7A2, RTCB, FAM170A, RAB4B, ATP6AP1, ATP6AP2, RBBP7, RBBP4,
NARS1, NARF, GSPT1, TOLLIP, PPP2R5C, COX7C, CCIN, SAXO1, TMEM97, GNAI2, GNAI3, RPS13, RPS12, RPS11, RPS10, RPS17, RPS16, RPS15, RPS14, RPS19, RPS18, SVEP1, PTPRU, MAP1LC3B, EIF4A1,
EIF4A2, TLE4, C5orf58, LRWD1, MBD1, MBD3, TUBA3C, TUBA3D, RAB11A, CLDN4, MRFAP1, IRF7, DHCR24, PARK7, GUSB, TNFRSF1A, VIM, AP2M1, DAP, GAPDHS, BBS1, CSDE1, VPS35L, ARF3, ARF1,
ARF4, RAB11FIP5, CD46, PAK4, PAK6, MFSD2A, GKAP1, CLGN, SMARCA4, SMARCA5, OLA1, COL6A3, CKB, CUL1, ANXA11, APMAP, CIAPIN1, HSP90AB1, PA2G4, POLR2E, POLR2B, TMEM230, ANKHD1, WASHC1, SUMO1,
TMCO1, SUMO2, RNF40, SGK1, ACP2, ACP3, MIR1244-1, VAT1, SCYL1, STXBP1, PRKCA, RER1, MUL1, ZNF574, RPL14, RPL15, TOMM34, RPL17, RPL10, RPL11, RPL13, RPL18, RPL19, MORF4L2, SAT1,
DTX2, OXR1, NSF, UBXN4, ADGRG1, SYVN1, AMZ2, MYH11, PPP2R1A, LEF1, PGF, PGD, IVNS1ABP, SF3A1, SF3A3, FAM223B, RANBP3, CAPRIN1, ESR1, A2M, FAU, HNRNPA2B1, OAT, COG8, COG4,
PCBP2, PCBP1, C1QL3, TRMT1, MARS1, SPARCL1, MYOG, CNOT1, MYO6, GNPDA1, LEPROTL1, STK25, PIWIL2, PIWIL1, SPDYA, TCF25, NELFCD, ATP5PB, PSME3, TAGLN2, NUP58, DHCR7, GSN, PABPC1, NFATC3,
SERBP1, CABYR, RSL24D1, RBM42, PPM1G, CS, RMND5B, PPP1CB, PPP1CC, SRP9, NUCB1, PPP2CA, ITPR3, DDX17, DDX18, HSBP1, COPA, GPR137, ATF7IP, PNPLA6, WBP11, NPIPB3, SLC35A4, SLC35A2, FYTTD1,
TNPO1, ACE2, NCAPD2, DLK1, LTF, ARL8B, GYG1, ANKRD13A, SLC41A3, CNTN1, TXNRD1, MCM3, COASY, FBXO21, IQGAP2, CST3, ATP6V1G1, HSD11B1L, CYCS, DDX3X, DDX3Y, MRPS35, ALDH9A1, GATA3, RPS27A,
LAMA1, LAMA2, LAMA3, LAMA5, VSIG4, MAGI1, GPBP1L1, SPATA20, TSPAN3, TSPAN6, AP1G1, HSP90AA1, SCP2, DOK7, PDCD6IP, ACTL6A, HSPA2, HSPA5, HSPA9, HSPA8, HNRNPDL, SRPK1, RPN1, RPN2, DMAC2,
ZNF600, RPS4X, PAPOLA, CYP51A1, SLC25A6, SLC25A5, MED26, RPS7, RPS6, RPS5, RPS3, RPS2, VDAC2, RPS9, RPS8, RPSA, RPL29, RPL28, RPL24, RPL27, RPL26, RPL21, RPL23, RPL22, ACSL3,
ACSL1, TRIM37, TPP2, NEURL1, TMPRSS2, GTF2I, ASH2L, CCNL2, SLC2A5, SLC2A3, SLC2A1, SF3B2, CNIH1, MCRIP2, ADD3, ADD1, IK, GOT2, STMN1, ELOVL5, SUMO3, ACTA2, SPCS1, PEA15, MGAT4B,
BZW1, GMCL1, TPT1, VGLL3, VGLL1, PIP5K1A, APLP2, GK2, CAPN2, TBC1D3P2, HBG2, POMGNT1, TKFC, DPY19L2, FKBP8, MAN2C1, SNU13, GPX4, ROPN1B, ROPN1L, YIPF2, LRRC75A, YPEL5, EIF4E, EIF4B,
SND1, RPL10A, USP1, USP2, USP7, BGN, GBP1, APH1B, STAT1, ALDOA, FAAH, KRABD1, SNHG32, SELENOT, ATRN, GNGT1, ITGA3, ITGA5, ITGA6, ITGAD, IGF2R, CRTAP, ADPGK, CFI, AAAS,
SIDT2, PRKAR2A, MAGT1, PHACTR4, PHACTR2, TIMM44, ERGIC3, DLGAP4, DLGAP5, CAMKK2, CHMP3, RPL36AL, CHMP7, JPT1, ENTPD6, LRRC27, LRRC20, CFAP210, PDK2, LNPEP, ALPL, GOLGA8F, GOLGA8A, PTPMT1, ATP5F1C,
RAB3GAP1, SGSM3, GGA3, GGA2, PSMB7, PSMB5, PSMB4, PSMB2, LMBR1L, SH3KBP1, SYCE1, PHAX, ZPBP, SLC17A5, ST7, PPP3CC, GPATCH2, NBL1, TTC29, IFT56, ENO4, SORBS1, SORBS2, FKBP10, BCLAF1,
FKBP1A, EPB41L3, EPB41L5, ACSS2, ACSS1, DKK1, PACRG, UFD1, SAFB, NGLY1, LMX1A, GBX2, ADAM15, HAGH, DCAF1, CDC37, CCNA1, PPP1R13B, LAMB3, ATP7A, LAMB4, MGP, GAS2L1, TNNT1, CDC42EP3,
ABI2, TIMP1, MEIS2, OPTN, ACACB, ZDHHC3, CYFIP1, NUP188, GLT8D1, EXD2, ELP3, ELP2, SPATA16, SPATA18, CITED1, HLA-A, BEX3, ABLIM1, RAB6B, SPART, HGSNAT, TRMT112, MPC2, SYNCRIP, ALG8,
ALG1, INSL3, FECH, KLHL12, KLHL17, SLK, MEAF6, NOTCH2, RAPGEF3, GPHRB, ADIPOR2, MARK3, TPD52L2, TPD52L3, WDR11, USP9X, CATSPERE, PLOD3, APEH, KCTD10, SLC25A37, SLC25A39, EEIG1, PCID2, STOM,
SSRP1, ALDH3A2, ANAPC5, ANAPC4, PSMD11, PSMD10, PSMD13, RTF2, LOXHD1, CEP43, CHPF, CLEC1A, ZFHX4, PABIR3, DHX40, PFN2, PPA1, SSX2IP, LRAT

Set: reproductive system
In women, the organs that are directly involved in producing eggs and in conceiving and carrying babies. In men, the organs directly involved in creating, storing, and delivering sperm to fertilize an egg. (BRENDA Tissue and Enzyme Source Ontology, BTO_0000081)
